Organism: Homo sapiens
Source: GenCC gene-disease validity submissions

Genes (1):
- TAF4 (TATA-box binding protein associated factor 4): strong (autosomal dominant, PanelApp Australia) PMID:28191890 PMID:33875846; limited (autosomal dominant, G2P) PMID:35904126

Disease: intellectual developmental disorder, autosomal dominant 73
Identifier: MONDO:0957536
